Organism: Rattus norvegicus
Source: Gene Ontology annotations
Aspect: molecular function
Evidence codes: IBA biological aspect of ancestor; IDA direct assay; IEA electronic annotation; ISO sequence orthology; ISS sequence or structural similarity

Genes annotated directly (9):
- Abhd12 (abhydrolase domain containing 12, lysophospholipase): enables, ISS; ISO
- Abhd16a (abhydrolase domain containing 16A, phospholipase): enables, ISS; IBA; ISO
- Lipg (lipase G, endothelial type): enables, IEA; ISO
- Liph (lipase H): enables, IBA; IEA; ISO
- Lipi (lipase I): enables, IBA; IEA; ISO
- Napepld (N-acyl phosphatidylethanolamine phospholipase D): enables, IDA PMID:14634025
- Pla2g3 (phospholipase A2, group III): enables, IEA; ISO
- Plaat1 (phospholipase A and acyltransferase 1): enables, IDA PMID:21880860; ISO
- Pnliprp2 (pancreatic lipase related protein 2): enables, IDA PMID:8656075; ISO

Genes annotated directly: enables, IBA (5):
- Abhd16b (abhydrolase domain containing 16B)
- Abhd5 (abhydrolase domain containing 5, lysophosphatidic acid acyltransferase)
- Abhd8 (abhydrolase domain containing 8)
- Pitpnm3 (PITPNM family member 3)
- Sec23ip (SEC23 interacting protein)

Genes annotated directly: enables, IEA (9):
Pla2g4a, Pla2g4b, Pla2g4c, Pla2g4d, Pla2g4e, Pla2g4f, Plb1, Plbd2, Pnpla8

Genes annotated directly: enables, ISO (5):
- Plaat3 (phospholipase A and acyltransferase 3)
- Gdpd5 (glycerophosphodiester phosphodiesterase domain containing 5)
- Lypla1 (lysophospholipase 1)
- Pla2g10 (phospholipase A2, group X)
- Abhd6 (abhydrolase domain containing 6, acylglycerol lipase)

Shown not to apply (1):
- Plbd1 (phospholipase B domain containing 1): enables, ISO

Further genes annotated to more specific terms (65):
- Hmox1 (heme oxygenase 1)
- Plcd1 (phospholipase C, delta 1)
- Ccr1 (C-C motif chemokine receptor 1)
- Phospho1 (phosphoethanolamine/phosphocholine phosphatase 1)
- Lypla2 (lysophospholipase 2)
- Pnliprp1 (pancreatic lipase-related protein 1)
- Pla2g2d (phospholipase A2, group IID)
- Plcd4 (phospholipase C, delta 4)
- Pla2g12b (phospholipase A2, group XIIB)
- Abhd12b (abhydrolase domain containing 12B)
- Pla2g2c (phospholipase A2, group IIC)
- Pnpla2 (patatin like domain 2, triacylglycerol lipase)
- Abhd4 (abhydrolase domain containing 4, N-acyl phospholipase B)
- Plaat5 (phospholipase A and acyltransferase 5)
- Plcd3 (phospholipase C, delta 3)
- Lcat (lecithin cholesterol acyltransferase)
- Pld1 (phospholipase D1)
- Lipc (lipase C, hepatic type)
- Pnpla7 (patatin like domain 7, lysophospholipase)
- Plce1 (phospholipase C, epsilon 1)
- Abhd3 (abhydrolase domain containing 3, phospholipase)
- Pla2g2a (phospholipase A2 group IIA)
- Prdx6 (peroxiredoxin 6)
- Pnpla3 (patatin like domain 3, 1-acylglycerol-3-phosphate O-acyltransferase)
- Gdpd3 (glycerophosphodiester phosphodiesterase domain containing 3)
- Pld2 (phospholipase D2)
- Plcg1 (phospholipase C, gamma 1)
- Pnpla4 (patatin like domain 4, phospholipase and triacylglycerol lipase)
- Proca1 (protein interacting with cyclin A1)
- Pla2g12a (phospholipase A2, group XIIA)
- Pnpla6 (patatin like domain 6, lysophospholipase)
- Plcz1 (phospholipase C, zeta 1)
- Plcl1 (phospholipase C-like 1)
- Pla2g7 (phospholipase A2 group VII)
- Pld6 (phospholipase D family, member 6)
- Pla1a (phospholipase A1 member A)
- Smpd1 (sphingomyelin phosphodiesterase 1)
- Pla2g2f (phospholipase A2, group IIF)
- Plcb1 (phospholipase C beta 1)
- Pla2g6 (phospholipase A2 group VI)
- Sgms2 (sphingomyelin synthase 2)
- Plcb4 (phospholipase C, beta 4)
- Plch1 (phospholipase C, eta 1)
- Plcb2 (phospholipase C, beta 2)
- Plcb3 (phospholipase C beta 3)
- Sgms1 (sphingomyelin synthase 1)
- Gdpd1 (glycerophosphodiester phosphodiesterase domain containing 1)
- Oc90 (otoconin 90)
- Pla2g15 (phospholipase A2, group XV)
- Pla2g1b (phospholipase A2 group IB)
- Gdpd2 (glycerophosphodiester phosphodiesterase domain containing 2)
- Gdpd4 (glycerophosphodiester phosphodiesterase domain containing 4)
- Plch2 (phospholipase C, eta 2)
- Cel (carboxyl ester lipase)
- Plcl2 (phospholipase C-like 2)
- Pla2g5 (phospholipase A2, group V)
- Pla2g2e (phospholipase A2, group IIE)
- Aspg (asparaginase)
- Pnlip (pancreatic lipase)
- Ccl5 (C-C motif chemokine ligand 5)
- Enpp2 (ectonucleotide pyrophosphatase/phosphodiesterase 2)
- Plcg2 (phospholipase C, gamma 2)
- Gde1 (glycerophosphodiester phosphodiesterase 1)
- Lpl (lipoprotein lipase)
- Gpld1 (glycosylphosphatidylinositol specific phospholipase D1)

GO term: glycerophospholipase activity
Catalysis of the hydrolysis of a glycerophospholipid.
Identifier: GO:0004620
Synonyms: glycerophospholipid hydrolase activity
Parent terms: is a phospholipase activity
Child terms with annotated genes: A2-type glycerophospholipase activity (33); C-type glycerophospholipase activity (23); D-type glycerophospholipase activity (7); B-type glycerophospholipase activity (1); A1-type glycerophospholipase activity (33)
